CAPN12 (Homo sapiens): relations recorded in MSigDB transcription factor motif sets

CAPN12 has its expression controlled by ATF4; BACH1; BACH2; ESR1; ESRRA; FOXN1; JUN; NFE2; NFE2L2; RREB1.